Organism: Drosophila melanogaster
Source: Gene Ontology annotations
Aspect: molecular function
Evidence codes: IBA biological aspect of ancestor; IEA electronic annotation

Genes annotated directly (1):
- CG2493 (uncharacterized protein): enables, IEA

Genes annotated directly: enables, IEA; IBA (5):
CG31821, CG31823, CG32483, CG4572, hiro

GO term: serine-type carboxypeptidase activity
Catalysis of the hydrolysis of a single C-terminal amino acid residue from the C-terminus of a polypeptide chain by a catalytic mechanism that involves a catalytic triad consisting of a serine nucleophile that is activated by a proton relay involving an acidic residue (e.g. aspartate or glutamate) and a basic residue (usually histidine).
Identifier: GO:0004185
Synonyms: serine carboxypeptidase activity
Parent terms: is a carboxypeptidase activity; is a serine-type exopeptidase activity
